# PMC3040305-10585 2010 9367 MOESM1 ESM.xls-Suppl Table S3 - TranscriptVenn-STZ Up

Organism: Homo sapiens
Source: Enrichr library Rummagene signatures
Set type: gene sets mined from supplementary tables of open-access papers
Resource: https://rummagene.com/

Labelled up (203):
LPAR6, H4C9, H4C13, ENG, TNC, SLC25A42, TYRO3, H4C1, GLIPR2, GFPT2, SMPD1, DISP2, ADAMTS1, GALNT2, EFNB2, COL12A1, PRSS33, FHL1, HMCN1, GPRC5B, SCUBE3, IL11, CAVIN1, MMP16, SYNPO,
TRHDE, NDST3, FRMD6, CGB7, SCN2A, STON1-GTF2A1L, EFEMP2, FILIP1L, CDH2, H4C2, KCTD15, SEMA6A, ADGRL3, NKX3-2, PNPLA3, TPM1, FLRT2, JAK2, DDIT4, PTPRK, DSE, TNFRSF9, SNAI1, PGBD2, MFAP2,
SRPX, FAM13C, ARG2, OLFML2B, WIPF1, CGB8, PRR3, COL6A2, NRK, GPR176, H4C15, GLIPR1, GPC6, SAMD11, GREB1, APOE, NEXN, BCAT1, ZEB1, PRICKLE1, SNAI2, STON1, NUAK2, AKIP1, LOX,
LUM, BMF, LIX1L, AKAP12, GASK1B, H4C6, TFPI2, PRSS23, LHB, CRLF1, MMP14, TUBA1A, IGFBP7, BNC2, ARMCX1, SLCO2A1, ST6GALNAC6, ITGB3, CGB1, RRAD, GOLIM4, GAS6, DBN1, PTPRG, SERPINF1,
TNFAIP3, DACH1, POU3F2, TRPC1, NFKB2, SLC38A4, SCG5, CCDC80, H2AC4, H4C12, MMP9, IGFBP4, RBMS3, PDLIM4, DLX2, FN1, AXL, CGB3, PAM, H4C3, ATP8B2, SATB2, CGB2, COL14A1, GABARAPL1,
THBS1, TMEM158, MSRB3, BOC, H2AC8, VCAN, UCN2, PHLDB2, RASSF8, PGBD1, PDGFRA, TGFB2, PTGS2, MAGED2, ITPR2, ETS1, RASGEF1C, SLC26A2, PMP22, NRCAM, EPHA5, PCOLCE2, LOXL2, MYL9, TENT5B,
RECK, H4C4, SHANK3, LARP6, H4C16, FKBP7, PLEKHO1, GABARAPL3, KLF10, CGB5, CCN2, LRIG3, H4C5, ALDH1L2, LBH, PXDC1, ARHGAP42, H4C8, DNAJB5, FGFR1, EPHA3, MRC2, FZD2, TMEM263, P3H1,
PLXND1, JDP2, CEP170, PITX2, BEND6, FBN1, CLIP4, ZDHHC17, NTNG1, KIRREL1, H4C14, DCLK1, IKBIP, CHST2, CYBRD1, SLC16A1, LACTB, SERPINE1, SPARC, CNN3, F2R, H4C11, TAGLN, ANXA6, TCF4,
ST3GAL2, GEM, DSEL

Study: PMC3040305
